chronic benzene poisoning
Homo sapiens, Harmonizome dataset GAD Gene-Disease Associations

disease cluster belonging to disease group pharmacogenomic (Genetic Association Database)

Set type: disease
Association: gene-disease associations curated from genetic association studies
Measurement: genetic association by data aggregation from genome-wide association and other genetic association studies

Genes (10):
- ADH1B (alcohol dehydrogenase 1B (class I), beta polypeptide)
- CYP1A1 (cytochrome P450 family 1 subfamily A member 1)
- CYP1A2 (cytochrome P450 family 1 subfamily A member 2)
- CYP1B1 (cytochrome P450 family 1 subfamily B member 1)
- EPHX1 (epoxide hydrolase 1)
- EPHX2 (epoxide hydrolase 2)
- GSTP1 (glutathione S-transferase pi 1)
- MPO (myeloperoxidase)
- NQO1 (NAD(P)H quinone dehydrogenase 1)
- UGT1A6 (UDP glucuronosyltransferase family 1 member A6)
